Organism: Homo sapiens
Source: Rat Genome Database disease ontology annotations
Evidence codes: EXP inferred from experiment; IAGP association of genotype and phenotype; IEP expression pattern

Genes annotated directly (2):
- NT5E (5'-nucleotidase ecto): EXP from CTD; IAGP from ClinVar; IAGP from OMIM; 3 more
- TNFRSF11B (TNF receptor superfamily member 11b): IEP PMID:22386825

Further genes annotated to more specific terms (13):
- AGER (advanced glycosylation end-product specific receptor)
- AGT (angiotensinogen)
- ATP5F1D (ATP synthase F1 subunit delta)
- ENPP1 (ectonucleotide pyrophosphatase/phosphodiesterase 1)
- GRP (gastrin releasing peptide)
- GSN (gelsolin)
- PHACTR1 (phosphatase and actin regulator 1)
- RUNX2 (RUNX family transcription factor 2)
- SLC20A2 (solute carrier family 20 member 2)
- SOD1 (superoxide dismutase 1)
- SOD2 (superoxide dismutase 2)
- TRAPPC12 (trafficking protein particle complex subunit 12)
- VKORC1 (vitamin K epoxide reductase complex subunit 1)

Disease: hereditary arterial and articular multiple calcification syndrome
A syndrome characterized by adult onset of calcification of arteries in the lower extremities and of the hand and foot capsule joints that has material basis in homozygous or compound heterozygous mutation in the NT5E gene on chromosome 6q14.3.
Identifier: DOID:0111582
Synonyms: ACDC; arterial calcification and distal joint calcification; arterial calcification due to CD73 deficiency; arterial calcification due to deficiency of CD73; calcification of joints and arteries; CALJA
Parent terms: is a autosomal recessive disease; is a vascular disease; is a calcinosis; is a syndrome; is a arthropathy
Child terms with annotated genes: Aortic Calcification (11); Coronary Artery Calcification (3)
